Cell type: Cancer stem cell, Blood, Liver Cancer
Species: Homo sapiens
Database: CellMarker 2.0
Papers: Aptamer-mediated gene therapy enhanced antitumor activity against human hepatocellular carcinoma in vitro and in vivo. Journal of controlled release : official journal of the Controlled Release 2017 (PMID 28522194)
Tissue: Blood
Condition: Liver Cancer

Marker genes (1):
- EPCAM (epithelial cell adhesion molecule): experiment (PMID 28522194)
